Organism: Homo sapiens
Source: CellMarker 2.0
Tissue: Pancreas
Condition: Pancreatic Ductal Adenocarcinoma

Marker genes (7):
- CD14 (CD14 molecule): experiment (PMID 31830001, 33986743)
- CD33 (CD33 molecule): experiment (PMID 33986743)
- FCN1 (ficolin 1): experiment (PMID 33627655)
- S100A8 (S100 calcium binding protein A8): experiment (PMID 33627655)
- S100A9 (S100 calcium binding protein A9): experiment (PMID 33627655)
- TLR2 (toll like receptor 2): experiment (PMID 33986743)
- VCAN (versican): experiment (PMID 33627655)

Cell type: Monocyte, Pancreas, Pancreatic Ductal Adenocarcinoma
Cell Ontology: CL:0000576
Papers: Immunologic alterations in the pancreatic cancer microenvironment of patients treated with neoadjuvant chemotherapy and radiotherapy. JCI insight 2019 (PMID 31830001) | Sialic acids in pancreatic cancer cells drive tumour-associated macrophage differentiation via the Siglec receptors Siglec-7 and Siglec-9. Nature communications 2021 (PMID 33627655) | Identification, Validation, and Utilization of Immune Cells in Pancreatic Ductal Adenocarcinoma Based on Marker Genes. Frontiers in immunology 2021 (PMID 33986743)
